GO term: spermidine:feruloyl CoA N-acyltransferase activity
Species: Arabidopsis thaliana
Database: Gene Ontology annotations
Description: Catalysis of the transfer of a feruloyl group to a nitrogen atom on the spermidine molecule.
Identifier: GO:0080075
Parent terms: is a acyltransferase activity, transferring groups other than amino-acyl groups
Aspect: molecular function
Evidence codes: IDA direct assay

Genes annotated directly (1):
- SHT (spermidine hydroxycinnamoyl transferase): enables, IDA PMID:19077165
